Set: germinoma
Species: Homo sapiens
Database: Harmonizome dataset GWASdb SNP-Phenotype Associations
Description: A germ cell cancer that lacks histologic differentiation. It usually refers to a tumor in the brain. (Human Disease Ontology, DOID_3304)
Link: http://jjwanglab.org/gwasdb/gwasdb2/gwasdb2/go_trait/HP:0100620
Set type: phenotype
Association: gene-phenotype associations by manual GWAS curation
Measurement: genetic association by data aggregation from genome-wide association and other genetic association studies

Genes (20):
- KITLG (KIT ligand)
- DMRT1 (doublesex and mab-3 related transcription factor 1)
- BAK1 (BCL2 antagonist/killer 1)
- CLPTM1L (CLPTM1 like)
- ATF7IP (activating transcription factor 7 interacting protein)
- TERT (telomerase reverse transcriptase)
- LINC00336 (long independently transcribed non-coding RNA 336)
- ITPR3 (inositol 1,4,5-trisphosphate receptor type 3)
- RFWD3 (ring finger and WD repeat domain 3)
- CENPE (centromere protein E)
- MAD1L1 (mitotic arrest deficient 1 like 1)
- MCM3AP (minichromosome maintenance complex component 3 associated protein)
- PPM1E (protein phosphatase, Mg2+/Mn2+ dependent 1E)
- HPGDS (hematopoietic prostaglandin D synthase)
- UCK2 (uridine-cytidine kinase 2)
- PITX1 (paired like homeodomain 1)
- SLC25A44 (solute carrier family 25 member 44)
- PRDM14 (PR/SET domain 14)
- TEX14 (testis expressed 14, intercellular bridge forming factor)
- LIPG (lipase G, endothelial type)
